GO term: regulation of microtubule-based movement
Species: Rattus norvegicus
Database: Gene Ontology annotations
Description: Any process that modulates the rate, frequency, or extent of microtubule-based movement, the movement of organelles, other microtubules and other particles along microtubules, mediated by motor proteins.
Identifier: GO:0060632
Parent terms: is a regulation of microtubule-based process
Regulates: regulates microtubule-based movement
Child terms with annotated genes: regulation of cilium movement (46); regulation of organelle transport along microtubule (12); regulation of axo-dendritic protein transport (1); regulation of intraciliary retrograde transport (3); regulation of retrograde axon cargo transport (4)
Aspect: biological process
Evidence codes: IBA biological aspect of ancestor; IEA electronic annotation; ISO sequence orthology

Genes annotated directly (4):
- Map2 (microtubule-associated protein 2): involved in, IBA
- Fntb (farnesyltransferase, CAAX box, subunit beta): involved in, IEA; ISO
- Mapt (microtubule-associated protein tau): acts upstream of or within, ISO | involved in, IBA; ISO
- Map4 (microtubule-associated protein 4): involved in, IBA

Genes annotated directly: involved in, ISO (4):
Igbp1, Hdac6, Apc, Fnta

Further genes annotated to more specific terms (64):
Adam7 Anxa5 Bbs1 Bbs2 Bbs4 Borcs5 Caly Catsper1 Ccdc39 Ccdc40 Ccr6 Cfap20 Cfap206 Cfap298 Cfap43 Cfap45 Cfap69 Clxn Cnih2 Defb1 Dnaaf1 Dnah11 Drc1 Drc2 Dynlt2b
Eppin Fez1 Gas2l2 Grk2 Hap1 Iqcf1 Irgc Kif3a Kif9 Lamp1 Mecp2 Mkks Odad2 Or4m1 Prdm14 Rgn Rhot1 Rnase10 Rnase9 Rnf135 Rsph4a Rufy3 Rufy4 Semg1 Spag6l
Stk11 Svs3a Svs3b Tac1 Tac3 Tac4 Tacr1 Tacr2 Tacr3 Tex101 Trim46 Trim58 Ttc21b Ttll6
